# cytokine receptor activity

Organism: Homo sapiens
Source: Harmonizome dataset GO Molecular Function Annotations 2023
Set type: molecular function
Association: gene-molecular function associations from curated gene annotations
Measurement: association by literature curation

Combining with a cytokine and transmitting the signal from one side of the membrane to the other to initiate a change in cell activity. (Gene Ontology, GO_0004896)

Genes (77):
ACKR2 ACKR4 CCR1 CCR2 CCR3 CCR4 CCR5 CCR6 CCR8 CD4 CD44 CD74 CMKLR1 CNTFR CRLF1 CRLF2 CSF2RA CSF2RB CSF3R CX3CR1 CXCR1 CXCR3 EBI3 EPOR FLT3
FZD4 GFRA1 GFRA2 GFRA4 GFRAL GHR GPR17 IFNAR2 IFNLR1 IL10RA IL10RB IL11RA IL12B IL12RB1 IL12RB2 IL13RA1 IL13RA2 IL15RA IL17RA IL17RB IL17RC IL17RD IL17RE IL17REL IL18R1
IL18RAP IL1R1 IL1R2 IL1RAP IL1RAPL2 IL21R IL22RA1 IL22RA2 IL23R IL2RA IL2RB IL2RG IL31RA IL33R IL36R IL3RA IL4R IL5RA IL6R IL6ST IL7R IL9R LEPR LIFR MPL
OSMR PRLR

Link: http://amigo.geneontology.org/amigo/term/GO:0004896
